# decreased cochlear inner hair cell number

Organism: Mus musculus (genes given as human orthologs)
Source: Harmonizome dataset MPO Gene-Phenotype Associations
Set type: phenotype
Association: gene-phenotype associations from phenotyping studies of knockout mice
Measurement: association by various assays depending on phenotype

decreased number (or less than the expected single row) of the flask-shaped inner hair sensory cells of the organ of Corti (Mammalian Phenotype Ontology, MP_0004396)

Genes (12):
SRRM4 SLC17A8 LOC102723475 TMPRSS3 COL11A1 CDH23 SLC12A2 SIX1 CDKN2D IGF1R HR CLRN1

Link: http://www.informatics.jax.org/searches/Phat.cgi?id=MP:0004396
